Organism: Homo sapiens
Source: miEAA, GO Annotations indirect mature

microRNAs (14):
hsa-miR-4659b-3p hsa-miR-520a-5p hsa-miR-1250-3p hsa-miR-153-5p hsa-miR-4659a-3p hsa-miR-664b-3p hsa-miR-6875-3p hsa-miR-4452 hsa-miR-579-3p hsa-miR-525-5p hsa-miR-3180-5p hsa-miR-183-3p hsa-miR-3923 hsa-miR-5696

microRNA set: regulation of cell diameter (GO:0060305)
